# negative regulation of dendritic spine maintenance

Organism: Canis lupus familiaris
Source: Gene Ontology annotations
Aspect: biological process
Evidence codes: IEA electronic annotation

Any process that stops, prevents or reduces the frequency, rate or extent of dendritic spine maintenance.

Genes annotated directly (1):
- PRNP (prion protein): involved in, IEA

Identifier: GO:1902951
Synonyms: down regulation of dendritic spine maintenance; down-regulation of dendritic spine maintenance; downregulation of dendritic spine maintenance
Parent terms: is a negative regulation of cell projection organization; is a regulation of dendritic spine maintenance
Regulates: negatively regulates dendritic spine maintenance
